CDK10 (cyclin dependent kinase 10)
Homo sapiens, KEA3, GTEx.coexp library

Content: genes co-expressed with the kinase across GTEx samples

Co-expressed genes (300):
ABCB8, ABCC10, ABCD4, ABHD11, ACAD10, ACADVL, ACIN1, ADCK5, AFG3L1P, AGAP6, AGRN, AHSA2P, AKAP17A, AKR1A1, AKT2, ALOX12P2, AMT, ANKS3, ANKZF1, AP1G2, AP1M2, APBB3, ARFGAP1, ARFIP2, ARHGAP8,
ARRDC1, ATAD3B, ATG4B, ATP13A1, AUP1, C10orf95-AS1, CACFD1, CCDC191, CCDC24, CCDC57, CCNL2, CCNO, CCS, CDK3, CDK5RAP3, CDRT4, CFAP44, CFAP91, CHKB, CLASRP, CLBA1, CLK2, CNOT3, CNPY2, COASY,
COG7, COPS7B, COQ4, CPSF7, CTBP1, CUL7, CUL9, CXXC1, D2HGDH, DDX17, DDX39B, DDX56, DMAP1, DNASE1, DPH7, DPP7, DUS1L, DYNC2I2, E4F1, ECHDC2, EDF1, EFHC1, ELMO3, EME2, ENGASE,
ENOSF1, EOLA2-DT, EPOR, FAAH, FAM193B, FAM3A, FASTK, FCSK, FHIP2B, FKBP2, GAK, GALT, GGA2, GIGYF1, GMPPA, GOLGA2P5, GOLGA8B, HDAC6, HEMK1, HEXD, HNRNPH1, HOOK2, HSF4, IDUA, IFT140,
ING5, INPP5E, INTS3, IP6K2, IRF3, JTB, KAT2A, KATNIP, LARGE2, LCN12, LEMD2, LENG8, LIG1, LINC00896, LINC01089, LINC02615, LLGL2, LMF2, LMNTD2, LRP5L, LRRC14, LRRC45, LRRC75B, LUC7L, LZTR1,
MAMDC4, MAN2C1, MARVELD2, MBD6, MEN1, METTL17, METTL25B, MIB2, MIR200CHG, MOGS, MOV10, MRNIP, MSANTD2, MTG1, MYO15B, MZF1, NAA40, NADSYN1, NAT9, NEIL1, NEK8, NME3, NOXA1, NPIPB5, NSUN5P1,
NSUN6, NXF1, OFD1, P4HTM, PABPC1L, PABPN1, PAK4, PAN2, PARP10, PARP6, PAXX, PCED1A, PCGF3, PEX6, PGAP3, PHKA2, PHYKPL, PIDD1, PIGQ, PILRB, PLA2G6, PLEKHG4B, PLPP5, PLXNB2, PNISR,
PNKP, PNN, PNPLA7, POFUT2, POLR2H, PPIL2, PPP1R16A, PPP1R26-AS1, PPP1R37, PRKCSH, PRPF3, PRRG2, PRSS16, PSMA3-AS1, PTPN23, PYGO2, QTRT1, RAB17, RABL2B, RAD9A, RASSF7, RBCK1, RBM10, RBM19, RBM39,
RBM5, RBM6, RECQL5, RFNG, RGL2, RGL3, RHOT2, RHPN1, RIC3, RING1, RMST, RPH3AL, RSRP1, RUSF1, RXRB, SALL4, SDHAP2, SETD4, SFXN2, SGSM3, SH2B1, SHC2, SIGIRR, SKIC2, SLC26A11,
SLC35E2B, SLC35H1, SLC38A10, SLC75A1, SMPD4, SNRNP70, SPG7, SPINT1-AS1, SPINT2, SPPL2B, SRRM2, SRSF2, SRSF5, SRSF6, SRSF7, STAG3L5P, STK36, STX16, SUPT7L, SYNE4, SYVN1, TAF1C, TAPT1-AS1, TBCD, TDRP,
TELO2, THOC1, THUMPD3-AS1, TIA1, TMC4, TMEM147-AS1, TMEM175, TMEM234, TMEM259, TOP3B, TP53I13, TRA2A, TRMT1, TRMT2A, TSC2, TSEN54, TSTD1, TTC14, TTC17, TTC31, TUBGCP6, U2AF2, UNK, USP40, VPS28,
WDR13, WDR27, WDR59, WDR6, WDR72, WDR73, YJU2B, ZC3H11A, ZDHHC23, ZFAND2B, ZFYVE27, ZGLP1, ZMIZ2, ZNF133, ZNF140, ZNF334, ZNF444, ZNF512B, ZNF513, ZNF692, ZNF76, ZNF83, ZNF862, ZNF875, ZSWIM8
